NRROS (Homo sapiens): relations recorded in curated interaction databases

NRROS interacts with ALG9 (IntAct/BioGRID) [PMID 28514442, 33961781]; CANX (IntAct/BioGRID) [PMID 28514442, 33961781]; CCDC144BP (BioGRID) [PMID 33961781]; CNPY3 (IntAct/BioGRID) [PMID 28514442, 33961781, 36966971]; EPHB4 (IntAct/BioGRID) [PMID 28514442, 33961781]; EXT1 (IntAct/BioGRID) [PMID 28514442, 33961781]; FBXO6 (BioGRID) [PMID 22268729]; HS6ST1 (BioGRID) [PMID 33961781]; HSPA5 (IntAct/BioGRID) [PMID 28514442, 33961781]; ITPRIP (IntAct/BioGRID) [PMID 28514442, 33961781]; LAPTM4B (BioGRID) [PMID 33961781]; LINGO1 (IntAct/BioGRID) [PMID 28514442, 33961781]; MARK2 (IntAct/BioGRID) [PMID 28514442, 33961781]; MARK3 (IntAct/BioGRID) [PMID 28514442, 33961781]; NDST1 (IntAct/BioGRID) [PMID 28514442, 33961781]; NDUFA3 (IntAct/BioGRID) [PMID 28514442, 33961781]; NFATC1 (BioGRID) [PMID 33961781]; NR3C1 (BioGRID) [PMID 31182584]; PDF (IntAct/BioGRID) [PMID 28514442]; POMT1 (IntAct/BioGRID) [PMID 28514442, 33961781]; RTN4RL2 (IntAct/BioGRID) [PMID 28514442, 33961781]; SDF2L1 (IntAct/BioGRID) [PMID 28514442]; SGCB (BioGRID) [PMID 33961781]; SLITRK5 (BioGRID) [PMID 33961781]; TGFB1 (IntAct/BioGRID) [PMID 28514442, 33961781].